(S)-2-hydroxy-acid oxidase activity
Rattus norvegicus, Gene Ontology annotations

Catalysis of the reaction: (S)-2-hydroxy-acid + O2 = 2-oxo acid + H2O2.

Identifier: GO:0003973
Parent terms: is a oxidoreductase activity, acting on the CH-OH group of donors, oxygen as acceptor
Aspect: molecular function
Evidence codes: IBA biological aspect of ancestor; IDA direct assay; IEA electronic annotation; ISO sequence orthology; ISS sequence or structural similarity

Genes annotated directly (2):
- Hao2 (hydroxyacid oxidase 2): enables, IDA PMID:8508789; IEA; IBA; ISO
- Hao1 (hydroxyacid oxidase 1): enables, IEA; ISS; ISO
